floor plate formation
Mus musculus, Gene Ontology annotations

The formation of a ventral region of glial cells in the neural tube that provides inductive signals for the specification of neuronal cell types. The floor plate is evident at the ventral midline by the neural fold stage.

Identifier: GO:0021508
Parent terms: is a anatomical structure formation involved in morphogenesis; part of ventral midline development; part of floor plate morphogenesis
Aspect: biological process
Evidence codes: IMP mutant phenotype

Genes annotated directly (3):
- Cdk20 (cyclin dependent kinase 20): acts upstream of or within, IMP (occurs in neural tube) PMID:28817564
- Gli2 (GLI-Kruppel family member GLI2): acts upstream of or within, IMP (results in formation of neural tube floor plate) PMID:9636069; IMP (results in formation of future midbrain floor plate) PMID:9655799; IMP (results in formation of neural tube floor plate) PMID:9655799; IMP (results in formation of rhombomere 1 floor plate) PMID:9655799; 7 more
- Ift38 (intraflagellar transport 38): acts upstream of or within, IMP (results in formation of floor plate) PMID:23351563
